Organism: Homo sapiens
Source: miEAA, miRWalk GO mature

microRNAs (11):
- hsa-miR-331-3p
- hsa-miR-24-3p
- hsa-miR-7-5p
- hsa-miR-17-5p
- hsa-miR-375-3p
- hsa-let-7c-5p
- hsa-miR-106b-5p
- hsa-miR-25-3p
- hsa-miR-155-5p
- hsa-miR-26b-5p
- hsa-miR-335-5p

microRNA set: GO0051775 response to redox state
